APOBEC3B (Homo sapiens): relations recorded in curated interaction databases

APOBEC3B interacts with ABT1 (BioGRID) [PMID 33961781]; AGR2 (IntAct/BioGRID) [PMID 32296183]; AKAP8 (BioGRID) [PMID 34004371]; ANKFY1 (BioGRID) [PMID 34004371]; APOBEC3D (BioGRID) [PMID 33961781]; BAG6 (BioGRID) [PMID 34004371]; BCLAF1 (IntAct/BioGRID) [PMID 26496610]; BNIP2 (IntAct/BioGRID) [PMID 32296183]; CCND1 (IntAct) [PMID 31217276]; CCT2 (BioGRID) [PMID 34004371]; CCT4 (BioGRID) [PMID 34004371]; CCT5 (BioGRID) [PMID 34004371]; CCT6A (BioGRID) [PMID 34004371]; CCT7 (BioGRID) [PMID 34004371]; CCT8 (BioGRID) [PMID 34004371]; CDK4 (IntAct) [PMID 31217276]; DNAJA3 (BioGRID) [PMID 34004371]; DNAJC10 (BioGRID) [PMID 34004371]; DNAJC7 (BioGRID) [PMID 34004371]; ECT2 (BioGRID) [PMID 31586073]; EED (BioGRID) [PMID 24457600]; ELAVL2 (IntAct/BioGRID) [PMID 28514442, 33961781]; ESR2 (BioGRID) [PMID 29509190]; G3BP1 (BioGRID) [PMID 34004371]; GABARAPL1 (IntAct) [PMID 20562859].
APOBEC3B interacts with GSPT2 (BioGRID) [PMID 33961781]; HNRNPA1 (IntAct/BioGRID) [PMID 26496610, 34004371]; HNRNPC (BioGRID) [PMID 34004371]; HNRNPDL (BioGRID) [PMID 34004371]; HNRNPH2 (IntAct/BioGRID) [PMID 26496610]; HNRNPL (BioGRID) [PMID 34004371]; HNRNPUL2 (BioGRID) [PMID 34004371]; HSPA1A (BioGRID) [PMID 32687490]; HSPA1B (BioGRID) [PMID 32687490]; HSPA7 (BioGRID) [PMID 32687490]; IFI16 (BioGRID) [PMID 25693804]; IGF2BP1 (BioGRID) [PMID 34004371]; IGF2BP3 (BioGRID) [PMID 34004371]; ILF2 (BioGRID) [PMID 33961781, 34004371]; LARP4 (BioGRID) [PMID 34004371]; LARP4B (BioGRID) [PMID 33961781]; LIN28A (BioGRID) [PMID 33961781]; MAP1LC3A (IntAct) [PMID 20562859]; MAP1LC3C (IntAct) [PMID 20562859]; MATR3 (IntAct/BioGRID) [PMID 26496610]; MIR1-1 (BioGRID) [PMID 28431233]; MIR1-2 (BioGRID) [PMID 28431233]; MIR106A (BioGRID) [PMID 28431233]; MIR10B (BioGRID) [PMID 28431233]; MIR128-1 (BioGRID) [PMID 28431233].
APOBEC3B interacts with MIR128-2 (BioGRID) [PMID 28431233]; MIR138-2 (BioGRID) [PMID 28431233]; MIR140 (BioGRID) [PMID 28431233]; MIR141 (BioGRID) [PMID 28431233]; MIR143 (BioGRID) [PMID 28431233]; MIR145 (BioGRID) [PMID 28431233]; MIR155 (BioGRID) [PMID 28431233]; MIR15B (BioGRID) [PMID 28431233]; MIR16-1 (BioGRID) [PMID 28431233]; MIR16-2 (BioGRID) [PMID 28431233]; MIR17 (BioGRID) [PMID 28431233]; MIR18A (BioGRID) [PMID 28431233]; MIR18B (BioGRID) [PMID 28431233]; MIR199A2 (BioGRID) [PMID 28431233]; MIR19A (BioGRID) [PMID 28431233]; MIR19B1 (BioGRID) [PMID 28431233]; MIR200A (BioGRID) [PMID 28431233]; MIR200B (BioGRID) [PMID 28431233]; MIR205 (BioGRID) [PMID 28431233]; MIR20A (BioGRID) [PMID 28431233]; MIR20B (BioGRID) [PMID 28431233]; MIR21 (BioGRID) [PMID 28431233]; MIR221 (BioGRID) [PMID 28431233]; MIR222 (BioGRID) [PMID 28431233]; MIR25 (BioGRID) [PMID 28431233].
APOBEC3B interacts with MIR29A (BioGRID) [PMID 28431233]; MIR29B1 (BioGRID) [PMID 28431233]; MIR29C (BioGRID) [PMID 28431233]; MIR31 (BioGRID) [PMID 28431233]; MIR34A (BioGRID) [PMID 28431233]; MIR34B (BioGRID) [PMID 28431233]; MIR34C (BioGRID) [PMID 28431233]; MIR363 (BioGRID) [PMID 28431233]; MIR429 (BioGRID) [PMID 28431233]; MIR451A (BioGRID) [PMID 28431233]; MIR7-2 (BioGRID) [PMID 28431233]; MIR9-1 (BioGRID) [PMID 28431233]; MIR9-2 (BioGRID) [PMID 28431233]; MIR9-3 (BioGRID) [PMID 28431233]; MIR93 (BioGRID) [PMID 28431233]; MIR98 (BioGRID) [PMID 28431233]; MIRLET7A1 (BioGRID) [PMID 28431233]; MIRLET7A2 (BioGRID) [PMID 28431233]; MIRLET7A3 (BioGRID) [PMID 28431233]; MIRLET7B (BioGRID) [PMID 28431233]; MIRLET7C (BioGRID) [PMID 28431233]; MIRLET7D (BioGRID) [PMID 28431233]; MIRLET7E (BioGRID) [PMID 28431233]; MIRLET7F1 (BioGRID) [PMID 28431233]; MIRLET7F2 (BioGRID) [PMID 28431233].
APOBEC3B interacts with MIRLET7G (BioGRID) [PMID 28431233]; MIRLET7I (BioGRID) [PMID 28431233]; MKI67 (IntAct/BioGRID) [PMID 26949251]; MSL2 (BioGRID) [PMID 28608964]; NR2C2 (BioGRID) [PMID 30463901]; NUDCD1 (IntAct) [PMID 29021621]; PABPC5 (BioGRID) [PMID 33961781]; POLR2B (BioGRID) [PMID 34004371]; PPP1CB (IntAct/BioGRID) [PMID 26496610]; PPP1CC (IntAct/BioGRID) [PMID 26496610]; PRC1 (BioGRID) [PMID 31586073]; PRR3 (BioGRID) [PMID 33961781]; PSMC5 (BioGRID) [PMID 34004371]; RBM39 (BioGRID) [PMID 28302793, 34004371]; RBM47 (BioGRID) [PMID 33961781]; RBMS2 (BioGRID) [PMID 33961781]; RBMX (BioGRID) [PMID 34004371]; RNF4 (BioGRID) [PMID 29180619]; RPL17 (BioGRID) [PMID 33961781]; RPL3 (BioGRID) [PMID 34004371]; RPS2 (BioGRID) [PMID 33961781]; RPS27A (BioGRID) [PMID 34004371]; RTCB (BioGRID) [PMID 34004371]; SF3B3 (BioGRID) [PMID 34004371]; SNRNP70 (BioGRID) [PMID 34004371].
APOBEC3B interacts with SRSF7 (BioGRID) [PMID 33961781]; TCP1 (BioGRID) [PMID 34004371]; TNRC6B (BioGRID) [PMID 34004371]; TPT1 (BioGRID) [PMID 28846114]; TRIM50 (BioGRID) [PMID 28431233]; TRIM67 (BioGRID) [PMID 36215168]; UBA52 (BioGRID) [PMID 34004371]; UBB (BioGRID) [PMID 34004371]; UBC (BioGRID) [PMID 34004371]; VHL (BioGRID) [PMID 34004371]; WWP2 (BioGRID) [PMID 31048545]; YBX1 (BioGRID) [PMID 34004371]; ZNF346 (BioGRID) [PMID 33961781].